negative regulation of gliogenesis
Macaca mulatta, Gene Ontology annotations

Any process that stops, prevents, or reduces the frequency, rate or extent of gliogenesis, the formation of mature glia.

Identifier: GO:0014014
Synonyms: down regulation of gliogenesis; down-regulation of gliogenesis; downregulation of gliogenesis
Parent terms: is a regulation of gliogenesis; is a negative regulation of neurogenesis
Regulates: negatively regulates gliogenesis
Child terms with annotated genes: negative regulation of glial cell differentiation (10); negative regulation of glial cell proliferation (3); negative regulation of oligodendrocyte progenitor proliferation (2)
Aspect: biological process
Evidence codes: IEA electronic annotation

Genes annotated directly (1):
- ATOH1 (atonal bHLH transcription factor 1): involved in, IEA

Further genes annotated to more specific terms (13):
GDPD2 NOTCH1 TREM2 NOG SOX11 NR1D1 CNTFR LDLR DAAM2 F2 HES1 TMEM98 HES5
